Organism: Homo sapiens
Source: miEAA, miRTarBase mature

microRNAs (1):
- hsa-miR-543

microRNA set: U2AF1L4
